# OXADIAZON

Organism: Homo sapiens
Source: DSigDB
Evidence: PubChem bioassay activity

Targets (5):
- AR (androgen receptor): Potency 12.2998 uM; Potency 38.5708 uM; Potency 43.0279 uM
- CYP19A1 (cytochrome P450 family 19 subfamily A member 1): Potency 17.2289 uM; Potency 60.2613 uM
- ESR1 (estrogen receptor 1): Potency 47.8672 uM; ER Potency (uM) 53.7079 uM; Ratio Potency (uM) 54.941 uM; Potency 61.6448 uM
- NFE2L2 (NFE2 like bZIP transcription factor 2): Ratio Potency (uM) 51.435 uM; Potency 61.1306 uM
- NR1I2 (nuclear receptor subfamily 1 group I member 2): Potency 6.3096 uM
